GO term: regulation of response to tumor cell
Species: Rattus norvegicus
Database: Gene Ontology annotations
Description: Any process that modulates the frequency, rate, or extent of a response to tumor cell.
Identifier: GO:0002834
Synonyms: regulation of response to tumour cell
Parent terms: is a regulation of response to biotic stimulus
Regulates: regulates response to tumor cell
Child terms with annotated genes: negative regulation of response to tumor cell (15); positive regulation of response to tumor cell (26); regulation of immune response to tumor cell (44)
Aspect: biological process
Evidence codes: ISO sequence orthology

Genes annotated directly (1):
- Dapk1 (death associated protein kinase 1): involved in, ISO

Further genes annotated to more specific terms (44):
- 4930438A08Rikl (RIKEN cDNA 4930438A08 gene like)
- Ahr (aryl hydrocarbon receptor)
- Btla (B and T lymphocyte associated)
- Cd160 (CD160 molecule)
- Cd226 (CD226 molecule)
- Cd24 (CD24 molecule)
- Cd274 (CD274 molecule)
- Cd40lg (CD40 ligand)
- Ceacam1 (CEA cell adhesion molecule 1)
- Crtam (cytotoxic and regulatory T cell molecule)
- Fbxo38 (F-box protein 38)
- Gsdme (gasdermin E)
- Havcr2 (hepatitis A virus cellular receptor 2)
- Hmgb1 (high mobility group box 1)
- Hrg (histidine-rich glycoprotein)
- Hrgl1 (histidine-rich glycoprotein like 1)
- Hspa1a (heat shock protein family A (Hsp70) member 1A)
- Hspa1b (heat shock protein family A (Hsp70) member 1B)
- Hspd1 (heat shock protein family D (Hsp60) member 1)
- Il12a (interleukin 12A)
- Il12b (interleukin 12B)
- Il4i1 (interleukin 4 induced 1)
- Klhl22 (kelch-like family member 22)
- Klre1 (killer cell lectin like receptor E1)
- Klrk1 (killer cell lectin like receptor K1)
- Lag3 (lymphocyte activating 3)
- Lao1 (L-amino acid oxidase 1)
- LOC120098769 (retinoic acid early-inducible protein 1-gamma-like)
- Mapk3 (mitogen activated protein kinase 3)
- Mr1 (major histocompatibility complex, class I-related)
- Muc4 (mucin 4, cell surface associated)
- Nectin2 (nectin cell adhesion molecule 2)
- Pdcd1 (programmed cell death 1)
- Prkaa1 (protein kinase AMP-activated catalytic subunit alpha 1)
- Pvr (PVR cell adhesion molecule)
- Raet1d (retinoic acid early transcript delta)
- Raet1ll1 (retinoic acid early transcript 1L like 1)
- RT1-Db1 (RT1 class II, locus Db1)
- Slc22a13 (solute carrier family 22 member 13)
- Tgfb1 (transforming growth factor, beta 1)
- Tnfrsf14 (TNF receptor superfamily member 14)
- Ufl1 (Ufm1-specific ligase 1)
- Usp5 (ubiquitin specific peptidase 5)
- Ywhag (tyrosine 3-monooxygenase/tryptophan 5-monooxygenase activation protein, gamma)
